Organism: Danio rerio
Source: ZFIN single-gene phenotypes, by affected structure or process
Aspect: biological process

Genes whose perturbation gives this phenotype (1):
- traf4a (tnf receptor-associated factor 4a): (disrupted) traf4a<ca301/ca301>; zf460Tg ZDB-PUB-180703-2

Phenotype: optic vesicle elongation
The developmental growth that results in the lengthening of the optic vesicle in the posterior direction.
Identifier: GO:0003405
Parent terms: is a developmental growth involved in morphogenesis; part of optic vesicle morphogenesis
